microRNA set: ANXA6
Species: Homo sapiens
Database: miEAA, NPInter mature

microRNAs (2):
hsa-miR-324-3p, hsa-miR-877-3p
